Organism: Mus musculus
Source: miEAA, miRWalk Pathways mature

microRNAs (44):
- mmu-let-7b-5p
- mmu-miR-101a-3p
- mmu-miR-106a-5p
- mmu-miR-106b-5p
- mmu-miR-122-5p
- mmu-miR-124-3p
- mmu-miR-126a-3p
- mmu-miR-136-5p
- mmu-miR-141-3p
- mmu-miR-143-3p
- mmu-miR-146a-5p
- mmu-miR-149-5p
- mmu-miR-155-5p
- mmu-miR-15a-5p
- mmu-miR-16-5p
- mmu-miR-17-5p
- mmu-miR-181a-5p
- mmu-miR-19b-3p
- mmu-miR-200a-3p
- mmu-miR-200b-3p
- mmu-miR-200c-3p
- mmu-miR-20a-5p
- mmu-miR-22-3p
- mmu-miR-223-3p
- mmu-miR-26a-5p
- mmu-miR-297a-5p
- mmu-mir-29a
- mmu-miR-301b-3p
- mmu-miR-30e-5p
- mmu-miR-324-3p
- mmu-miR-340-5p
- mmu-miR-34b-5p
- mmu-miR-362-5p
- mmu-miR-375-3p
- mmu-miR-425-5p
- mmu-miR-451a
- mmu-miR-466h-5p
- mmu-miR-503-5p
- mmu-miR-541-5p
- mmu-miR-709
- mmu-miR-758-3p
- mmu-miR-7b-5p
- mmu-miR-9-5p
- mmu-miR-93-5p

microRNA set: WP151 IL 5 signaling pathway
